Pediculus humanus corporis: curated Gene Ontology annotations
Source: UniProt-GOA
Evidence codes: EXP inferred from experiment; IDA direct assay; ISS sequence or structural similarity

protein kinase activity (molecular function, GO:0004672)
- Pink1 (Serine/threonine-protein kinase Pink1, mitochondrial): enables, IDA PMID:22645651

protein serine kinase activity (molecular function, GO:0106310)
- Pink1: enables, EXP PMID:29160309; enables, EXP PMID:22645651

ubiquitin protein ligase activity (molecular function, GO:0061630)
- park (E3 ubiquitin-protein ligase parkin): enables, EXP PMID:26161729

mitochondrial inner membrane (cellular component, GO:0005743)
- Pink1: located in, ISS

mitochondrial outer membrane (cellular component, GO:0005741)
- Pink1: located in, ISS

mitochondrion (cellular component, GO:0005739)
- park: located in, ISS

plasma membrane (cellular component, GO:0005886)
- PHUM603690 (Sensory neuron membrane protein 1): located in, ISS
